hsa-miR-596
Homo sapiens, Harmonizome dataset TargetScan Predicted Nonconserved microRNA Targets

microRNA 596. microRNAs (miRNAs) are short (20-24 nt) non-coding RNAs that are involved in post-transcriptional regulation of gene expression in multicellular organisms by affecting both the stability and translation of mRNAs. miRNAs are transcribed by RNA polymerase II as part of capped and polyadenylated primary transcripts (pri-miRNAs) that can be either protein-coding or non-coding. The primary transcript is cleaved by the Drosha ribonuclease III enzyme to produce an approximately 70-nt stem-loop precursor miRNA (pre-miRNA), which is further cleaved by the cytoplasmic Dicer ribonuclease to generate the mature miRNA and antisense miRNA star (miRNA*) products. The mature miRNA is incorporated into a RNA-induced silencing complex (RISC), which recognizes target mRNAs through imperfect base pairing with the miRNA and most commonly results in translational inhibition or destabilization of the target mRNA. The RefSeq represents the predicted microRNA stem-loop. [provided by RefSeq, Sep 2009] (NCBI Entrez Gene Database, 693181)

Link: http://www.targetscan.org/cgi-bin/targetscan/vert_70/targetscan.cgi?mirg=hsa-miR-596
Set type: microRNA
Association: target gene-microRNA associations predicted using nonconserved miRNA seed sequences
Measurement: association by computational motif search

Genes (376):
MRPS27 USF3 FAM168A OGDHL PGM3 SPTB IL11 ATP13A4 CALU IFNK ATF5 TRMT2B ABCB5 DUSP16 BBS12 ATF7 PANK2 TMEM143 FAM20A MAN2B2 DNAJC10 EPHA8 NSF WDFY1 PTPRG
TWNK GLO1 LZTR1 ACBD5 FXYD3 YEATS2 GABRB2 SLC25A15 KCTD4 PRDX1 KCNT1 SLC12A7 ZNF155 SELENON VPS53 HOATZ LMO2 SFT2D3 PLIN1 CHD3 ZNF343 SLC18A2 DNAJC30 NT5DC1 TESK2
MXD3 LDHC CYBB BCL2 SGSM2 FGD5 ZFYVE28 UPK1B TMEM207 ZNF805 DCD TRIM35 KLHDC1 GDPD4 FAM107B GLB1L3 RNF149 SMIM7 PCYOX1 MRPL47 SKA1 GLIPR2 MAVS ATAT1 GREM2
TRIM36 TYW2 GPIHBP1 OR2H1 HMGCR CELF2 DPP4 MAL2 JAKMIP3 TNNI3K FPGT-TNNI3K PECAM1 SRP72 IGSF10 AP3B2 ADAMTS13 VDAC2 GMPR2 EDEM3 SNX20 XKR7 ZNF555 NIP7 GAGE12G GAGE12E
GAGE12D AMER2 ADGRE2 LGALSL GAGE12H GAGE6 TGFBR3 GAGE12C MB21D2 ZNF417 GAGE12J CLDN7 C3orf18 ZC2HC1C SLC9A4 GAGE2A CNPY2 GAGE2E GAGE8 NLRP1 GAGE13 RTL4 VPS54 MSI2 GAGE7
GAGE2D ZSCAN26 GAGE12I NSFL1C PRPF18 GAGE12B ADGRF3 RBMS2 IL13RA1 VCF1 CFAP410 USP14 GNA13 GAGE2B GAGE2C NARS1 WDR37 VSX2 RTL6 SCYL3 P2RY1 DIP2B WDFY2 NHLH2 RAB3IL1
RBM17 CLEC4C BCLAF1 SLPI NEK1 GAGE1 GAGE5 NRBP2 GAGE4 BIRC5 OPN4 DST LINGO1 ZNF449 HNMT ASB4 NADK2 PGPEP1 GPRASP3 ZFY CREB3L2 FOXE1 TMEM150C AKAP5 PKLR
TTBK2 ZMAT2 IL31 SCARB2 UGT3A1 ZNF75A HMGCLL1 DAPP1 BNIP3L ZNF529 LYRM4 KIF13A ST6GALNAC5 KDM3B APLP2 COG3 TMSB4XP8 ANKEF1 ZBTB49 HORMAD1 THAP4 PDS5A CXCL13 RNF144B SP4
PEG3 DYNLT5 USP11 GATAD2A FRAT1 CLEC4M TMSB4X FEM1C BTBD7 IREB2 TCF21 HECW1 SCN3B DCUN1D1 ACP3 NAAA USH1G TCEANC2 JUP CDIN1 IQSEC3 SH2D5 DISP2 RAB43 LINC02902
LETM1 RUFY3 C1orf216 PLCB1 SIPA1L2 CHRNA2 ELK4 PLA2G15 TMEM164 CRABP1 MVB12B VRTN KLK2 ISY1-RAB43 NISCH FLT1 GRIN2B CES3 GRID1 PISD SLFN11 NCALD FBXL7 EPX MS4A7
ATP7A OTULIN ADGRF4 UPB1 RNF24 FXYD6 C2orf68 CNTLN RARB POFUT2 ZNF37A NUP214 SPIN3 C1QBP EOMES CXCR6 PEPD DUSP13B KCNN3 ADAM8 SLC34A2 ELOVL5 SLC6A19 ASB9 NOL9
KRTAP12-4 M6PR SETD2 PPP1R8 MYEF2 MREG ATP8A1 FYRD1 EYA3 NKAPD1 RBM33 SLC37A2 DIO1 F9 HAS3 PTPDC1 LEF1 CBX2 ERC2 GPN2 SLC16A1 COLQ COL8A2 AP5Z1 PTPN23
CENPF LCN10 NEURL4 TMPRSS4 FBN2 TMEM179 NAPB EFNA4 ITGAL GTSE1 ZBTB47 POLA1 TPBG BACE2 SPATA33 MMP16 VPS41 UGT3A2 ZNF318 MKS1 TREM1 ADAMTS8 NSUN4 MCL1 LINC02914
TSFM BTG2 TTC7A TSPYL6 GCC1 EXD2 CANX NPLOC4 ATG4A SLC28A1 NOTCH4 RTL10 NOTCH2 PPIP5K2 EMILIN3 RMDN1 ZNRF2 LOXL2 PRR9 RANBP6 DHODH NKX2-4 ENTPD7 KRTAP13-1 FAM219B
FBLN1 DGCR8 FIGN PLET1 ORMDL1 ST6GALNAC2 DEPDC5 ADCY6 ZNF561 AAR2 UBE2G2 INMT GADL1 RAB11FIP1 NFATC3 STPG4 ABHD16A EID2B SMIM12 SZRD1 PIP4K2C GAB4 SLC10A2 SMG7 TAF5L
CD209
